GO term: regulation of dopamine secretion
Species: Homo sapiens
Database: Gene Ontology annotations
Description: Any process that modulates the frequency, rate or extent of the regulated release of dopamine.
Identifier: GO:0014059
Parent terms: is a regulation of catecholamine secretion
Regulates: regulates dopamine secretion
Child terms with annotated genes: negative regulation of dopamine secretion (4); positive regulation of dopamine secretion (6)
Aspect: biological process
Evidence codes: IEA electronic annotation; ISS sequence or structural similarity; TAS traceable author statement

Genes annotated directly (5):
- SNCA (synuclein alpha): involved in, TAS PMID:21320589; IEA
- KCNA2 (potassium voltage-gated channel subfamily A member 2): involved in, ISS; IEA
- CHRNA6 (cholinergic receptor nicotinic alpha 6 subunit): acts upstream of or within, ISS
- FGF20 (fibroblast growth factor 20): involved in, TAS (occurs in dopaminergic neuron; has input FGFR1) PMID:16988046
- PRKN (parkin RBR E3 ubiquitin protein ligase): involved in, TAS PMID:21563316

Genes annotated directly: involved in, ISS (4):
DRD3, CHRNB2, DTNBP1, CHRNA4

Genes annotated directly: involved in, IEA (6):
GRM2, HTR2A, PNOC, STX1A, SYT1, SYT4

Further genes annotated to more specific terms (8):
- GDNF (glial cell derived neurotrophic factor)
- GRM5 (glutamate metabotropic receptor 5)
- DRD2 (dopamine receptor D2)
- SYT11 (synaptotagmin 11)
- GABBR1 (gamma-aminobutyric acid type B receptor subunit 1)
- OPRK1 (opioid receptor kappa 1)
- CXCL12 (C-X-C motif chemokine ligand 12)
- ABAT (4-aminobutyrate aminotransferase)
